# glutamate-gated receptor activity

Organism: Xenopus laevis
Source: Gene Ontology annotations
Aspect: molecular function
Evidence codes: ISS sequence or structural similarity

Catalysis of the transmembrane transfer of an ion by a channel that opens when glutamate has been bound by the channel complex or one of its constituent parts.

Genes annotated directly (1):
- grik2.S (glutamate receptor, ionotropic, kainate 2 S homeolog): enables, ISS

Further genes annotated to more specific terms (7):
grin1.S, grin2c.L, grin2a.S, grin2b.S, grin1.L, grin2a.L, grin2b.L

Identifier: GO:0004970
Synonyms: ionotropic glutamate receptor activity
Parent terms: is a dicarboxylic acid transmembrane transporter activity; is a glutamate receptor activity; is a amino acid transmembrane transporter activity; is a transmitter-gated monoatomic ion channel activity
Child terms with annotated genes: NMDA glutamate receptor activity (7); kainate selective glutamate receptor activity (1); glutamate-gated calcium ion channel activity (3)
